Organism: Mus musculus
Source: MSigDB 2026.2.Mm, Mammalian Phenotype Ontology

Members (12):
- Gpr158 (G protein-coupled receptor 158)
- Ank3 (ankyrin 3, epithelial)
- Rab39b (RAB39B, member RAS oncogene family)
- Fmr1 (fragile X messenger ribonucleoprotein 1)
- Trap1 (TNF receptor-associated protein 1)
- Adap1 (ArfGAP with dual PH domains 1)
- Capza2 (capping actin protein of muscle Z-line subunit alpha 2)
- Rbfox3 (RNA binding protein, fox-1 homolog (C. elegans) 3)
- Grin2b (glutamate receptor, ionotropic, NMDA2B (epsilon 2))
- Myt1l (myelin transcription factor 1-like)
- Pogz (pogo transposable element with ZNF domain)
- Mmp9 (matrix metallopeptidase 9)

Gene set: MP_INCREASED_DENDRITIC_SPINE_DENSITY
increase in the number of dendritic spines in a given cross-sectional area of a dendrite
Exact source: MP:0020507
